regulation of establishment of bipolar cell polarity
Mus musculus, Gene Ontology annotations

Any process that modulates the rate, frequency or extent of the establishment of bipolar cell polarity. Bipolar organization is the organization that is a mirror image along an axis from a plane.

Identifier: GO:0061172
Parent terms: is a regulation of establishment of cell polarity
Regulates: regulates establishment of bipolar cell polarity
Aspect: biological process
Evidence codes: IBA biological aspect of ancestor

Genes annotated directly (1):
- Ankfn1 (ankyrin-repeat and fibronectin type III domain containing 1): involved in, IBA
